FBXO8 (Homo sapiens): relations recorded in MSigDB transcription factor motif sets

FBXO8 has its expression controlled by E4F1; ELK1; GABPA; GABPB2; HAND1; IRF1; STAT1.